hypoxanthine salvage
Candida albicans SC5314, Gene Ontology annotations

Any process that generates hypoxanthine, 6-hydroxy purine, from derivatives of it without de novo synthesis.

Identifier: GO:0043103
Parent terms: is a purine nucleobase salvage; is a hypoxanthine biosynthetic process
Aspect: biological process
Evidence codes: IBA biological aspect of ancestor

Genes annotated directly (1):
- AAH1 (adenine deaminase): involved in, IBA
